Organism: Homo sapiens
Source: Harmonizome dataset Pathway Commons Protein-Protein Interactions
Set type: interacting protein
Association: protein-protein associations from low-throughput or high-throughput protein-protein interaction data
Measurement: association by data aggregation

Genes (2):
UBC, ELAVL1

Gene set: OR6T1
olfactory receptor, family 6, subfamily T, member 1. Olfactory receptors interact with odorant molecules in the nose, to initiate a neuronal response that triggers the perception of a smell. The olfactory receptor proteins are members of a large family of G-protein-coupled receptors (GPCR) arising from single coding-exon genes. Olfactory receptors share a 7-transmembrane domain structure with many neurotransmitter and hormone receptors and are responsible for the recognition and G protein-mediated transduction of odorant signals. The olfactory receptor gene family is the largest in the genome. The nomenclature assigned to the olfactory receptor genes and proteins for this organism is independent of other organisms. [provided by RefSeq, Jul 2008] (NCBI Entrez Gene Database, 219874)
Link: http://www.ncbi.nlm.nih.gov/gene/219874
